microRNA set: melanocyte apoptotic process (GO:1902362)
Species: Mus musculus
Database: miEAA, GO Annotations indirect mature

microRNAs (1):
- mmu-miR-155-3p
